Set: papilla
Species: Homo sapiens
Database: Harmonizome dataset GeneRIF Biological Term Annotations
Set type: biological term
Association: gene-biological term associations from literature-supported statements describing functions of genes
Measurement: association by literature curation

Genes (50):
TMA7 IL6 ESR1 POU5F1 EPO ICAM1 PDGFB PDGFA DKK1 NES WNT3A NOS2 ESR2 LEP CTNNB1 FGF7 POMC RELA S100A4 TGFB1 AR ADORA2B CD40 KDM2A F2R
STS HNF4A MIR145 NRAS ANG TGFB1I1 HSPA8 PTGER2 TCF4 CDKN2B VCAN ERBB2 PROM1 CCDC80 MIR34A WNT6 EGFR ADAM28 CDKN1B MC1R MC4R BMP2 PDGFRB HMOX1 SMAD3
